BR serine/threonine kinase 2 (BRSK2)
Therapeutic Target Database, literature-reported target

Gene: BRSK2
Synonyms: Serine/threonine-protein kinase SAD-A; Serine/threonine-protein kinase BRSK2; Serine/threonine-protein kinase 29; STK29; SADA; PEN11B; HUSSY-12; C11orf7; Brain-specific serine/threonine-protein kinase 2; Brain-selective kinase 2; BR serine/threonine-protein kinase 2
EC number: EC 2.7.11.1
Function: Serine/threonine-protein kinase that plays a key role in polarization of neurons and axonogenesis, cell cycle progress and insulin secretion. Phosphorylates CDK16, CDC25C, MAPT/TAU, PAK1 and WEE1. Following phosphorylation and activation by STK11/LKB1, acts as a key regulator of polarization of cortical neurons, probably by mediating phosphorylation of microtubule-associated proteins such as MAPT/TAU at 'Thr-529' and 'Ser-579'. Also regulates neuron polarization by mediating phosphorylation of WEE1 at 'Ser-642' in postmitotic neurons, leading to down-regulate WEE1 activity in polarized neurons. Plays a role in the regulation of the mitotic cell cycle progress and the onset of mitosis. Plays a role in the regulation of insulin secretion in response to elevated glucose levels, probably via phosphorylation of CDK16 and PAK1. While BRSK2 phosphorylated at Thr-174 can inhibit insulin secretion, BRSK2 phosphorylated at Thr-260 can promote insulin secretion. Regulates reorganization of the actin cytoskeleton. May play a role in the apoptotic response triggered by endoplasmic reticulum (ER) stress.

Drugs by highest clinical status
Investigative: CCT244747 (inhibitor)
